# MUPARFOSTAT

Organism: Homo sapiens
Source: DGIdb

Targets (10):
- FLT1 (fms related receptor tyrosine kinase 1): TdgClinicalTrial
- FGF2 (fibroblast growth factor 2): inhibitor; ChEMBL
- FLT4 (fms related receptor tyrosine kinase 4): TTD, TdgClinicalTrial
- FGF1 (fibroblast growth factor 1): inhibitor; ChEMBL
- HPSE (heparanase): inhibitor; ChEMBL, TdgClinicalTrial
- VEGFA (vascular endothelial growth factor A): inhibitor; ChEMBL
- FGFR1 (fibroblast growth factor receptor 1): TdgClinicalTrial
- TFPI (tissue factor pathway inhibitor): NCI
- KDR (kinase insert domain receptor): TdgClinicalTrial
- FGFR2 (fibroblast growth factor receptor 2): TdgClinicalTrial
